Ovarian_Ouellet05_116genes
Homo sapiens, GeneSigDB

Figure 2d represents the expression of the 116 genes common between the three statistical analyses

Tissue: Ovarian
Study organism: Human
Platform: affy_HuGeneFL
Source paper: PMID 15940270, Figure2D1

Genes (111):
ACAA2 ACADM AEBP1 AHCY AIMP2 ANXA3 ANXA8 AR ARL4D ATM ATP1B1 BBS9 BIRC3 CAPG CAPZA2 CBX1 CCL7 CCNE1 CCR9 CDH8 CELA3A CETN1 CFLAR CKS2 COL11A1
CSE1L CXADR D87017.1 DCUN1D4 DNAJC7 DUSP4 ELF2 EMG1 FBN2 FEV FLII FLNA FUT3 GALE GBA1 GCSH GGH GLI3 GMFB GOLGA1 GSTP1 GTF2B HNRNPM HOXB7 HSD17B4
HYAL2 JCHAIN KRT18 KRT19 KRT6A KRT7 KRT8 LAMB1 LDHB LIMK2 LMO4 LRRC17 MAP1A MARK3 MET METAP2 MMD MMP2 NDUFB7 NDUFS8 NELL2 NHLH1 NOP14-AS1 ODF1 PNN
POLD2 POLR2I PROCR PSG11 PSMD4 PUDP QARS RAB11A RAE1 RBBP4 RBBP7 RBM39 REG1CP SAFB SALL2 SEPHS2 SERPINA3 SET SHROOM2 SIGMAR1 SIRPB1 SLC4A2 SPEG SRI SRP72
SULT1A1 SULT1A4 TBCE TGM4 TH TMEM94 TNFRSF1A TRIB1 TSPAN3 UBB XRCC6
